Organism: Homo sapiens
Source: ChEA3 tissue library, osteoblast
Content: genes co-expressed with the factor in samples of this tissue

Co-expressed genes (300):
JPH1, CDX2, CKM, CIR1P2, DUSP9, UTF1, NKX2-4, MAGEB6, SOX21, LHX6, HMX1, SP9, CAMKV, LBX1, MYOG, AVPR2, SMYD1, BEND4, F13A1, KCNH2, PAX7, L1CAM, MYF5, FNDC5, POU4F1,
MEPE, RP6-24A23.6, MYL1, WT1, HOXB8, TNNI1, TAC3, MYH7, GPR179, MYBPC1, ADGRA1, VGLL2, OR10R3P, IRS4, MAGEB2, UNCX, AC006548.26, AC073464.11, AP000362.1, CASP1P1, CH17-60O17.1, CH17-60O17.4, CTD-2272G21.1, CTD-2526L21.2, CTD-2587H24.4,
CTD-2651B20.2, CYP4F32P, DUX4L10, DUX4L11, DUX4L14, DUX4L15, ENSAP3, FAM8A3P, FGFR1OP2P1, GAGE12C, GAGE12D, GKN3P, HBZ, HMGB1P29, IGHV3-79, IGLV3-29, IGLV7-46, KRTAP8-2P, MGAT2P1, MRPL50P1, MTCO2P4, MYCLP2, NCOR1P3, OR8S21P, PPP1R2P5,
RP11-1149M3.2, RP11-130N24.2, RP11-16F15.4, RP11-179A10.3, RP11-197B12.1, RP11-294C11.11, RP11-300I6.5, RP11-366M4.14, RP11-408E5.4, RP11-432M8.19, RP11-544M22.3, RP11-636N17.1, RP11-983G14.2, RP4-607J2.1, RPL7P3, RPP40P2, SSR1P2, TRBV12-2, TRIM43CP, UGT1A5, USP17L12, USP17L21, VDAC1P12, VN1R91P, IGHV3-42,
LA16C-349E11.1, PPP1R26P3, RP1-66C13.4, RP11-294C11.3, TRIM51BP, GATA5, SHD, MYOD1, NGFR, RP11-320N7.1, AC006022.4, AF238380.8, FAM166AP1, FGF4, FIGLA, IL6RP1, MS4A13, OR7E83P, RP11-230C9.1, RP5-1100H13.3, RP5-831C21.1, SPIC, TRIM49D1, YY1P1, CHRND,
RP1-302G2.5, XIRP2, NRAP, ACTC1, C6orf15, ELAVL2, MMP9, MYMK, HOXB6, GABRA3, XAGE1A, FOXD3, RAPSN, NCAPGP2, MYL2, ASB5, BPIFA1, HOXB5, BECN2, NPY5R, PRRT4, NOP56P2, MNX1, NKX2-1, PRAME,
OR2W3, KCNQ2, CDH15, MSTN, WNT3A, IGFBPL1, UTS2R, HOXB9, PAGE2, FLT4, ALPK3, ACTA1, CHRNA1, SOX8, SBK2, SFRP5, MYL11, NNAT, TNNT2, MYO18B, KLHL41, DLL1, EPHA7, MGAT5B, GABRQ,
BMP7, GZMB, CAV3, MYCL, TNFRSF13C, HOXB3, SAGE1, SGCA, CT45A10, FITM1, RP11-775A1.2, DUSP13B, FXYD6, CBFA2T3, DUX4L13, GH2, IGHVII-65-1, RP11-723C11.2, ACTB, ARPP21, NES, ELMOD1, VASH2, KLK8, GALNT13,
MYF6, TCF15, BHLHE23, CARD18, GRPEL2P3, IGHV7-81, IGLC3, OR2AT2P, OR7E163P, RP11-273P3.1, RP11-63E5.1, SCGB1C1, TRDV2, MYO3A, PRR35, GATA4, HS3ST5, EN2, AMH, KLHL40, PITX3, GATM, SFTA3, OR2T8, MAGEA2,
MYBPH, MPO, MB, LAD1, OLIG2, ILF3, MAPK15, TNNC1, CHRNG, MAGEA1, TRIM58, FGFR4, PAGE5, LHX1, RBFOX1, MAGEA4, RASGRF1, TBX20, MEGF10, LYPD6, TP73, CA2, ARHGAP4, RP5-862P8.2, HOOK1,
WNK2, CHRNA4, MATK, PRF1, NWD2, VSIG2, AHCYP3, AC079987.2, RP13-26D14.2, TRGV2, FAM163B, NPY, RP11-551L14.8, NKX3-2, XIRP1, NKAIN4, RP11-34E5.4, CHRNB1, KCNJ4, ADGRG6, MUSK, GNAZ, SKP2, WSCD1, LTK,
GPC2, HAND1, ENPP7P11, CTBP2P2, CYP4F22, LRRC17, GBX1, HOXB4, TNNT3, TMEM235, PIK3AP1, TIE1, TMEM229A, HJV, LMNB1, COX6A2, PARP1, SMPX, RP1-85D24.1, NCAM1, NKX1-2, DOK7, FRMPD1, QRFPR, COL2A1

Transcription factor: PRDM13 (PR/SET domain 13)
